# ZNF680 (zinc finger protein 680)

Organism: Homo sapiens
Source: ChEA3, ARCHS4 co-expression library
Content: the 300 genes whose expression follows the factor's most closely across public RNA-seq samples

Co-expressed genes (300):
BTBD10, SRP9, SDF4, HELLS, RAB5C, GNAI2, SZRD1, GNB2, TMEM259, CAPZB, WDR1, LRP10, RO60, NUCB1, ARHGDIA, MVP, FBRS, ATP6V0C, ZYX, PPP1R18, EFHD2, LASP1, MAP7D1, DNM2, ANXA11,
CTDSPL2, MRPL42, CSNK1G2, CAPNS1, RAB35, ALG10B, MOGS, MGAT4B, SBNO2, TBL1XR1, OAZ1, CFL1, PPP6R1, MAP2K2, EIF4E, TLN1, SH3GL1, ABHD17A, HLTF, ZNF107, ATXN7L3, PRKCSH, PPP1R12C, MYH9, NELFB,
OGFR, RIF1, CHMP4B, CYBA, BAG6, LMF2, RAB1B, BARD1, CBX5, TFE3, ZNF738, PITPNM1, STAT6, GRINA, DCAF13, CSNK1D, ELF4, ZNF483, TNFRSF1A, LAMP1, MAP3K11, RANBP17, HMGB1, PFN1, TMED9,
MGAT1, CTDNEP1, ERF, CHPF2, PKN1, TGFB1, CD151, TULP3, UPF1, PPP1R9B, HAUS1, PGAP6, FLII, MMS22L, ZNF254, BRWD1, SLC16A3, MINK1, CSK, VASP, MYO9B, TLE5, ARAP1, ARPC1B, PXN,
SRSF3, MSN, GNB1, RALY, VMA21, CAPN1, U2AF2, FURIN, CIC, P4HB, ARID2, ZBTB7B, TMX1, ZNF708, GSK3A, PACSIN2, EHD1, ZNF737, DCAF15, TIGD1, CBR4, RPS6KA4, SH3BP1, FANCL, MAPKAPK2,
SLC38A10, PBX2, SHPRH, TCIRG1, STRN4, RAPGEF1, HNRNPUL1, ISY1-RAB43, MPHOSPH9, PNPLA6, ARHGEF2, PLXNB2, CLCN7, ZNF826P, SCAF1, NAE1, MED25, TAGLN2, ZNF865, HLA-A, NIBAN2, BCL3, DNAJC5, ZNF91, AP1B1,
CSNK1A1, TYK2, ZNF736, NACC1, MAN2B1, BAX, GRN, EIF3E, ZNF678, SBF1, CD81, ZNF138, PYGO1, ZNF100, YKT6, CEBPB, PHIP, EML3, RPS9, ZFAND3, PACS1, CEP70, ACTN1, MORF4L1, EHBP1L1,
INPPL1, TMEM209, INF2, TNIP1, MED15, MLLT1, ZMIZ2, FLNA, CCDC14, ANKRD10, SEC61A1, SH3BP5L, TOP2B, ARHGAP5, CLTB, PRKACA, PPP6R3, ZNF286A, SNRNP70, PDLIM7, ZNF43, TRAF7, SEPTIN9, CHMP1A, SUN2,
EIF5A, ZNF93, APH1A, RNH1, NCLN, PDS5B, GAK, PPP1CB, PHC2, PRKCD, IRAK1, ZNF292, ZNF626, EPN1, N4BP2L2, PCNX3, CLPTM1, PTBP2, GRK2, ENAH, GANAB, ZNF736P12Y, GATAD2A, TSPO, CORO1B,
KLF16, GIPC1, GRK6, RARA, TSPAN4, ZGRF1, SHKBP1, ARFGAP1, AASS, ZNF681, ARHGEF18, EXOSC8, PLEKHM2, CENPB, MYO1C, STK40, INTS1, MAD2L1, PFKL, DRAP1, ZNF480, DCUN1D1, NUP107, RAD54B, WNK3,
ZNF519, ZNF518A, MXD4, ECE1, CNN2, ZDHHC8, SRSF6, SCYL1, TRIM8, AKT1, GMIP, PAXBP1, GULP1, PTPN23, TAOK2, SUV39H2, DAPK3, RBBP4, MAPK1IP1L, IMPDH1, INO80E, TBC1D10B, NAPA, ETNK1, TPD52L2,
TCF4, HLA-E, NADK, RIN3, GPBP1, UBE2V2, LENG8, SURF4, ATAD5, TMBIM1, ZBTB10, CHD9, BTBD2, MGRN1, SORBS3, ZNF638, REXO1, AEBP2, TNFRSF14, WDTC1, INO80D, STK11, G2E3, KIF20B, FBXW5
